locomotion variant WBPhenotype:0000643
Caenorhabditis elegans, WormEnrichr library RNAi Phenotypes WormBase 2018

Set type: genes associated with a phenotype

Genes (1346):
aakg-5, aars-2, abce-1, abhd-5.2, abi-1, acn-1, aco-2, acr-10, acr-14, acr-16, acs-4, act-1, act-2, act-3, act-4, act-5, acy-2, ada-2, adsl-1, adss-1, adt-2, aex-1, aex-5, aex-6, age-1,
agef-1, aha-1, ahcy-1, ain-1, air-2, ajm-1, aldo-2, alg-1, algn-10, algn-11, alh-6, alh-7, alp-1, aly-1, aly-2, aly-3, ampd-1, apa-2, apc-10, apg-1, aph-1, apl-1, apm-1, apr-1, aps-1,
aptf-3, aptf-4, ard-1, arf-1, arf-5, arp-1, arp-11, arx-2, arx-3, arx-7, asd-2, asns-1, asp-12, asp-5, asp-6, aspm-1, athp-2, attf-3, attf-6, B0035.15, B0207.6, B0250.7, B0310.6, B0395.3, B0495.7,
B0511.12, baf-1, bar-1, bath-35, bbln-1, bcas-2, bckd-1B, bcl-11, bec-1, best-24, bet-1, bicd-1, bir-1, bli-1, bli-2, bli-3, bli-4, bli-5, blmp-1, btbd-10, bub-1, bud-13, bud-31, bus-24, bus-8,
bus-8A, C01B10.11, C03A7.2, C03B1.2, C04B4.2, C06A1.3, C06G1.1, C07D8.6, C09D4.1, C09D4.3, C14C10.2, C15A11.2, C15C6.3, C16A11.4, C24D10.4, C26B9.3, C27C7.5, C27D6.1, C27D6.3, C27F2.10, C30G4.2, C32D5.12, C32H11.3, C35D10.6, C36B1.14,
C36E6.2, C37H5.5, C39F7.1, C44C1.1, C46A5.1, C46G7.1, C46H11.6, C47E12.2, C50E3.12, C50E3.15, C50F4.12, C50F4.4, C50F4.6, C56G3.2, cacn-1, cah-4, calu-1, cam-1, capg-1, capg-2, cash-1, cav-1, ccar-1, ccb-1, ccnk-1,
ccpp-1, ccr-4, cct-5, cct-6, cct-7, cct-8, cdc-37, cdc-42, cdc-48.1, cdc-48.2, cdgs-1, cdh-1, cdk-1, cdk-12, cdk-2, cdk-4, cdk-9, cdt-1, cdt-2, ceh-13, ceh-16, ceh-20, ceh-32, ceh-43, ceh-6,
cel-1, cest-13, cfim-1, cfim-2, chn-1, chpf-1, chs-2, chtb-1, cki-1, cla-1, clec-1, clec-119, clec-41, clec-42, clec-64, clp-1, clr-1, cls-2, clsp-1, cogc-1, cogc-3, cogc-4, coh-1, col-103, col-110,
col-114, col-117, col-122, col-125, col-139, col-154, col-155, col-157, col-166, col-167, col-168, col-169, col-170, col-177, col-3, col-34, col-35, col-43, col-44, col-92, col-93, col-94, col-97, col-98, copa-1,
cope-1, copg-1, coq-1, cox-6C, cpd-1, cpf-1, cpl-1, cpr-9, crb-1, cri-3, crn-1, crt-1, csn-4, csnk-1, csq-1, cst-1, cst-2, ctps-1, cua-1, cul-4, cus-2, cuti-1, cyb-1, cyb-2.1, cyb-2.2,
cyd-1, cyh-1, cyk-1, cyk-4, cyl-1, cyp-13A4, cyp-13A5, cyp-23A1, cyp-42A1, cytb-5.1, czw-1, D1046.2, D1069.3, D2024.5, D2045.9, D2096.12, dab-1, dad-1, daf-2, dao-5, dbr-1, dcap-1, dcn-1, dcp-66, dcr-1,
dct-11, ddb-1, ddx-15, ddx-23, ddx-27, ddx-46, denn-4, dhcr-7, did-2, dkf-1, dlc-1, dld-1, dli-1, dlst-1, dmd-5, dnbp-1, dnj-1, dnj-22, dnj-23, dnj-8, dnsn-1, dop-1, dpl-1, dpy-10, dpy-11,
dpy-13, dpy-18, dpy-2, dpy-22, dpy-23, dpy-27, dpy-28, dpy-3, dpy-4, dpy-7, dpy-8, dpy-9, dre-1, dsc-4, dsh-2, duox-2, dxbp-1, dyb-1, dyn-1, E02D9.1, E03H4.2, E03H4.8, eas-1, ect-2, eef-1A.1,
eef-1A.2, eftu-2, egal-1, egg-6, egl-13, egl-15, egl-18, egl-20, egl-27, ehbp-1, ehs-1, eif-1, eif-1.A, eif-2alpha, eif-2Bdelta, eif-2gamma, eif-3.B, eif-3.D, eif-3.G, eif-3.H, eif-4A3, ekl-4, ekl-6, ekl-7, elb-1,
elpc-2, elt-1, elt-2, emb-4, emb-8, emb-9, emc-2, end-1, enpl-1, epc-1, epg-5, epi-1, epn-1, eps-8, erfa-1, erfa-3, erl-1, erm-1, etr-1, evl-14, evl-20, exc-12, exc-13, exc-5, exc-6,
exoc-8, eya-1, F02D8.1, F07E5.5, F09E5.11, F10D11.6, F13B12.1, F13C5.2, F13E6.2, F21H12.3, F23F1.5, F25H2.4, F26A10.2, F31C3.6, F31F4.1, F32A11.1, F32H2.6, F33E11.3, F33H2.8, F34H10.1, F35A5.5, F35H10.5, F36A2.3, F37B12.3, F38H4.5,
F39G3.5, F44E5.1, F47B7.2, F47G4.14, F47G6.3, F49B2.6, F49C12.11, F49C12.12, F49C5.3, F49H6.5, F52B5.2, F53B6.4, F53F1.2, F53F8.3, F53G12.18, F54C9.9, F54D12.4, F54D5.5, F54F2.7, F55C12.19, F56B3.2, F56B3.4, F56F11.4, F57B10.8, F57B9.3,
F58F6.5, F59B1.8, fah-1, fat-3, fat-6, fat-7, fbf-1, fbf-2, fbn-1, fbxa-111, fkb-6, fln-2, fnta-1, frh-1, ftr-1, gakh-1, gar-1, gbf-1, gck-4, gcy-32, gcy-34, gei-13, gei-18, gen-1, gex-2,
gex-3, gkow-1, glb-12, glb-23, glf-1, gmap-1, gmd-2, goa-1, gogo-1, gon-1, gpa-12, gpb-1, gpr-1, gpr-2, grd-10, grd-12, grd-13, grd-14, grd-2, grd-3, grd-4, grd-5, grd-7, grd-8, grd-9,
grdn-1, gsa-1, gsk-3, gsox-1, gsp-2, gsto-1, gsy-1, gtf-2E1, gtf-2E2, gtf-2H1, gtf-2H2C, gtnt-12, guk-1, gut-2, H14N18.4, ham-3, hasp-2, hbl-1, hda-2, hda-4, hgrs-1, hil-1, him-1, him-10, him-4,
his-1, his-10, his-11, his-12, his-13, his-14, his-15, his-16, his-17, his-18, his-19, his-2, his-20, his-21, his-22, his-25, his-26, his-27, his-28, his-29, his-3, his-31, his-32, his-33, his-34,
his-35, his-37, his-38, his-39, his-4, his-40, his-41, his-43, his-44, his-45, his-46, his-47, his-48, his-49, his-5, his-50, his-51, his-52, his-53, his-54, his-55, his-56, his-57, his-58, his-59,
his-6, his-60, his-61, his-62, his-63, his-64, his-65, his-66, his-67, his-68, his-7, his-74, his-8, his-9, hlh-1, hlh-13, hlh-2, hmg-3, hmg-4, hmgr-1, hmgs-1, hmp-2, hmr-1, hog-1, hpo-18,
hpo-8, hrpu-1, hsf-1, hsp-1, hsp-110, hsp-3, htz-1, icd-1, icd-2, icln-1, idha-1, ifa-3, ifb-1, ifc-2, iff-2, ima-3, imb-2, imp-2, ina-1, inf-1, inos-1, ins-33, ints-2, ints-4, ints-5,
ints-6, ints-7, ints-8, inx-12, inx-13, inx-3, ipgm-1, itr-1, jph-1, K01A6.4, K04C2.8, K05C4.2, K08C9.7, K08D12.3, K09C6.7, K09C6.8, K09E4.1, K10G9.2, K12C11.1, kbp-1, kbp-3, kcc-1, kin-10, kin-18, kin-2,
kin-20, kle-2, klf-2, klf-3, knl-3, lam-1, lam-2, lam-3, lbp-5, ldb-1, leo-1, let-2, let-355, let-381, let-4, let-413, let-49, let-502, let-504, let-522, let-526, let-60, let-607, let-653, let-70,
let-711, let-767, let-92, lev-11, lgc-46, lgc-54, lido-10, lido-11, lido-14, lin-12, lin-14, lin-23, lin-29, lin-3, lin-31, lin-39, lin-40, lin-41, lin-42, lin-44, lin-49, lin-5, lin-59, lin-66, lin-9,
lir-1, lis-1, lmn-1, lon-2, lpin-1, lpr-3, lpr-4, lpr-5, lron-9, lrp-1, lsm-4, lsm-6, lsy-12, lsy-2, lsy-22, M03F4.6, M57.2, mag-1, marc-2, math-21, math-31, math-50, mbk-1, mboa-1, mca-1,
mca-2, mcm-7, mdf-1, mdf-2, mdt-10, mdt-15, mdt-17, mdt-18, mdt-21, mdt-26, mdt-28, mdt-30, mdt-9, mec-14, mec-7, mel-28, mesp-1, met-1, mex-6, mgrn-1, mig-10, mig-15, mig-6, mlc-1, mlc-2,
mlc-3, mlt-11, mlt-3, mlt-7, mlt-8, mlt-9, mltn-3, mltn-4, mltn-5, mnp-1, moc-5, mog-5, mog-7, mogs-1, mom-5, mop-25.2, mps-1, mrck-1, mrpl-4, mrps-14, mtm-3, mtr-4, mua-3, mua-6, mup-2,
mup-4, mus-101, mut-14, mvk-1, myo-3, myrf-1, nap-1, nas-36, nasp-2, nath-10, ncbp-1, nck-1, ncx-9, ndc-80, ned-8, nekl-2, nekl-3, nhr-2, nhr-23, nhr-25, nhr-253, nhr-49, nhr-67, nhx-1, nhx-2,
nkb-1, nlp-12, nlp-15, nlp-2, nlp-3, nlp-55, nlp-7, nmt-1, nmy-1, noah-1, noah-2, nog-1, npl-4.1, npl-4.2, npp-2, npp-20, npp-21, npp-3, npr-2, npr-25, npr-3, npr-34, nra-2, nstp-10, nstp-3,
nsy-4, ntl-2.1, nud-1, nxt-1, oac-46, odd-2, orc-1, orc-2, orc-4, orc-5, osm-7, osr-1, ostb-1, ostd-1, paa-1, pabp-2, pafo-1, pan-1, pap-1, parn-1, pas-1, pas-3, pas-4, pas-5, pas-6,
pash-1, pat-2, pat-3, pat-4, pat-6, pat-9, patr-1, pax-3, pbrm-1, pbs-1, pbs-2, pbs-3, pbs-5, pbs-6, pbs-7, pccb-1, pcdr-1, pcyt-1, pdfr-1, pdi-2, pdi-6, peb-1, pfd-1, pfd-2, pfd-5,
pfd-6, pfn-1, pfs-2, pha-4, pigb-1, pkc-2, plrg-1, pmlr-1, pmt-1, pnk-4, pnp-1, pod-2, pold-2, pole-1, pole-2, ppfr-4, ppk-1, ppm-2, pqn-59, pqn-83, pqn-92, pqn-96, prcc-1, prmt-1, pros-1,
prp-17, prp-19, prp-31, prp-4, prp-6, prp-8, prp-9, prpf-4, prx-19, pry-1, psf-1, psf-2, psf-3, ptc-1, ptc-2, ptc-3, ptp-2, ptr-1, ptr-11, ptr-12, ptr-13, ptr-14, ptr-16, ptr-2, ptr-20,
ptr-21, ptr-22, ptr-23, ptr-4, ptr-5, ptr-6, ptr-8, puf-9, pxl-1, pyr-1, qua-1, R02D5.10, R02D5.3, R05D3.8, R07E5.7, R08F11.1, R10D12.10, R10H10.7, R13A1.10, rab-1, rab-7, rac-2, rack-1, rae-1, ran-1,
ran-4, ran-5, rba-1, rbbp-5, rbm-22, rbm-25, rbm-34, rbm-39, rbx-1, ref-1, ref-2, repo-1, rfc-2, rfc-3, rfl-1, rfp-1, rfth-1, rheb-1, rhgf-1, rhgf-3, rhi-1, rho-1, ribo-1, ric-3, ric-8,
rig-4, rme-8, rml-4, rnh-1.0, rnp-4, rnp-5, rnp-6, rnr-1, rog-1, rol-3, rol-6, rpa-2, rpb-3, rpia-1, rpl-17, rpl-8, rpn-9, rps-10, rps-26, rpt-6, rsa-1, rsa-2, rsp-1, rsp-3, rsp-4,
rsp-5, rsp-6, rsp-7, rsp-8, rsr-1, rtfo-1, ruvb-1, ruvb-2, sams-1, sams-3, sams-4, sams-5, sand-1, sap-49, saps-1, sars-1, sart-3, sas-4, sas-6, sax-3, scc-1, scc-2, scc-3, sdc-2, sds-22,
sdz-24, sdz-30, sec-10, sec-12, sec-20, sec-24.2, sec-3, sec-6, sec-62, sec-8, sel-9, sem-5, set-1, sfa-1, sft-4, sftb-1, sftb-2, sir-2.1, sir-2.3, skr-18, skr-2, slc-25A51, slc-9B.1, sli-1, sluh-7,
sma-1, sma-4, smc-3, smd-1, smg-8, smgl-1, smgl-2, smk-1, smn-1, snap-1, snb-1, snf-6, snpc-4, snr-4, snr-6, snr-7, snrp-200, snu-66, soap-1, sor-1, sox-2, spc-1, spcs-1, spcs-2, spd-1,
spe-45, spe-49, sptf-3, sptl-1, sqst-5, sqt-3, sqv-2, sqv-6, src-1, srd-16, srd-42, sre-56, sre-6, srg-69, srh-291, sri-61, sri-62, srpa-72, ssl-1, ssq-1, ssq-2, stc-1, stip-1, str-161, str-240,
str-245, str-81, stt-3, subs-4, suox-1, sup-26, sur-6, syd-9, syf-2, syf-3, sym-4, sys-1, syx-18, syx-5, T02G5.7, T04C9.3, T04F3.1, T04G9.4, T08B2.11, T10B5.3, T14B4.19, T18D3.6, T19B10.2, T20B12.3, T20D3.6,
T21B10.3, T25G3.3, T26A8.4, T28D9.11, tac-1, tads-1, taf-1, taf-10, taf-4, taf-9, tag-151, tag-234, tag-297, tag-30, tag-343, tax-6, tba-4, tbcd-1, tbx-2, tbx-33, tcer-1, tct-1, tfg-1, tgs-1, thoc-2,
tiar-1, tin-10, tin-9.1, tlf-1, tln-1, tmed-12, tmed-4, tmem-131, tmem-39, tni-1, tni-3, tnt-2, tom-1, top-1, top-2, tpst-1, trap-4, trd-1, trpp-8, trr-1, tsp-18, ttbk-7, ttbk-8.1, ttbk-8.2, ttc-4,
ttr-47, twk-18, twk-31, txdc-9, uaf-2, uba-2, ubc-12, ubc-9, ubl-5, ucr-2.3, ufd-1, ufd-2, ugt-59, ula-1, unc-10, unc-101, unc-103, unc-104, unc-105, unc-108, unc-11, unc-112, unc-115, unc-116, unc-120,
unc-122, unc-13, unc-14, unc-15, unc-16, unc-18, unc-22, unc-23, unc-26, unc-27, unc-29, unc-3, unc-30, unc-32, unc-34, unc-36, unc-37, unc-38, unc-39, unc-4, unc-40, unc-41, unc-42, unc-43, unc-44,
unc-45, unc-47, unc-5, unc-50, unc-51, unc-52, unc-53, unc-54, unc-55, unc-59, unc-6, unc-60, unc-61, unc-62, unc-63, unc-64, unc-68, unc-7, unc-70, unc-71, unc-73, unc-78, unc-8, unc-82, unc-84,
unc-86, unc-87, unc-89, unc-93, unc-95, unc-96, unc-97, unc-98, uri-1, use-1, usp-39, usp-48, usp-5, usp-50, utp-20, utx-1, vab-10, vab-15, vab-23, vab-7, vab-8, vap-1, vgln-1, vha-12, vha-2,
vha-20, vha-3, vha-4, vha-5, vha-9, vps-13D, vps-16, vps-20, vps-24, vps-26, vps-28, vps-34, vps-35, vps-37, vps-4, W03C9.5, W06A7.2, W06E11.1, wapl-1, wars-1, wrt-1, wrt-10, wrt-2, wrt-3, wrt-4,
wrt-5, wrt-6, wrt-7, wts-1, wve-1, wwp-1, xbp-1, xpo-1, xpo-2, xrn-2, Y111B2A.1, Y17G7B.18, Y19D2B.1, Y27F2A.11, Y34D9A.3, Y37D8A.16, Y39E4B.13, Y39E4B.6, Y45F10C.1, Y47G6A.18, Y47G6A.30, Y48B6A.13, Y48E1B.3, Y48G1C.8, Y49E10.21,
Y49E10.4, Y4C6B.2, Y51F10.4, Y51H7C.41, Y51H7C.9, Y52B11B.1, Y53C10A.15, Y53G8AM.6, Y53H1C.3, Y55D5A.1, Y55F3BL.4, Y55F3BL.6, Y55F3BR.1, Y56A3A.2, Y56A3A.28, Y57G11C.31, Y62E10A.23, Y65B4A.2, Y65B4BL.3, Y67A10A.3, Y69H2.3, Y71G10AR.4, Y73E7A.8, Y75B8A.37, Y77E11A.7,
Y79H2A.3, Y82E9BR.10, Y87G2A.1, ykt-6, ZC196.8, ZC262.7, ZC373.5, zfh-2, zfp-1, ZK1127.4, ZK1128.3, ZK1240.1, ZK262.8, ZK632.2, ZK688.9, zmp-2, ztf-11, ztf-8, zyg-1, zyg-8, zyx-1
